# GO0030949 positive regulation of vascular endothelial growth factor receptor signaling pathway

Organism: Mus musculus
Source: miEAA, miRWalk GO mature

microRNAs (25):
- mmu-miR-106b-5p
- mmu-miR-136-5p
- mmu-miR-150-5p
- mmu-miR-15a-5p
- mmu-miR-16-5p
- mmu-miR-17-5p
- mmu-miR-181a-5p
- mmu-miR-19b-3p
- mmu-miR-200a-3p
- mmu-miR-200b-3p
- mmu-miR-200c-3p
- mmu-miR-20a-5p
- mmu-miR-20b-5p
- mmu-miR-223-3p
- mmu-miR-297a-5p
- mmu-miR-301b-3p
- mmu-miR-30e-5p
- mmu-miR-31-5p
- mmu-miR-324-3p
- mmu-miR-340-5p
- mmu-miR-425-5p
- mmu-miR-429-3p
- mmu-miR-758-3p
- mmu-miR-9-5p
- mmu-miR-93-5p
